Factor: KLF5 (KLF transcription factor 5) (part 1 of 7)
Species: Homo sapiens
Database: GTRD 20.06
Method: at least one ChIP-seq meta-cluster of the factor in the promoter, -1000 to +100 bp from the transcription start site

Bound genes (18962):
5S_rRNA, 7SK, A1BG, A1BG-AS1, A2M-AS1, A2ML1, AAAS, AACS, AACSP1, AADACP1, AADAT, AAGAB, AAK1, AAMDC, AAMP, AANAT, AAR2, AARS1, AARS2, AARSD1, AASDH, AASDHPPT, AASS, AATBC, AATF,
ABAT, ABCA1, ABCA10, ABCA11P, ABCA12, ABCA15P, ABCA17P, ABCA2, ABCA3, ABCA4, ABCA5, ABCA7, ABCB1, ABCB10, ABCB4, ABCB8, ABCB9, ABCC1, ABCC10, ABCC11, ABCC13, ABCC3, ABCC4, ABCC5, ABCC5-AS1,
ABCC8, ABCD1, ABCD3, ABCD4, ABCF1, ABCF2, ABCF3, ABCG1, ABCG2, ABCG4, ABHD1, ABHD10, ABHD11, ABHD12, ABHD13, ABHD14A, ABHD14A-ACY1, ABHD14B, ABHD15, ABHD16A, ABHD17A, ABHD17B, ABHD17C, ABHD18, ABHD2,
ABHD3, ABHD4, ABHD5, ABHD6, ABHD8, ABI1, ABI2, ABI3BP, ABITRAM, ABL1, ABL2, ABLIM1, ABLIM2, ABLIM3, ABO, ABR, ABRACL, ABRAXAS1, ABRAXAS2, ABT1, ABTB1, ABTB2, ABTB3, AC000035.1, AC000403.1,
AC001226.1, AC002310.2, AC002310.4, AC002456.1, AC002470.1, AC003101.2, AC003102.1, AC003988.1, AC003991.1, AC004053.1, AC004054.1, AC004080.4, AC004083.1, AC004156.1, AC004160.1, AC004233.1, AC004233.2, AC004241.4, AC004263.1, AC004471.1, AC004477.3, AC004584.3, AC004691.1, AC004706.1, AC004771.3,
AC004771.4, AC004803.1, AC004817.3, AC004825.2, AC004832.5, AC004839.2, AC004869.2, AC004870.2, AC004895.1, AC004908.2, AC004975.2, AC005013.1, AC005072.1, AC005154.3, AC005225.2, AC005229.4, AC005256.1, AC005262.2, AC005280.1, AC005288.1, AC005324.5, AC005330.1, AC005332.1, AC005332.4, AC005342.1,
AC005383.1, AC005486.1, AC005519.1, AC005523.1, AC005537.1, AC005540.1, AC005597.1, AC005606.2, AC005625.1, AC005696.1, AC005746.2, AC005759.1, AC005779.2, AC005785.1, AC005786.2, AC005828.4, AC005837.4, AC005908.2, AC005920.1, AC005954.2, AC005972.1, AC005972.3, AC006026.3, AC006058.3, AC006064.1,
AC006076.1, AC006238.1, AC006299.1, AC006357.1, AC006449.2, AC006449.6, AC006483.2, AC006504.7, AC006947.1, AC006974.2, AC007029.1, AC007128.2, AC007220.1, AC007250.1, AC007375.3, AC007405.3, AC007491.1, AC007637.1, AC007638.1, AC007639.1, AC007663.3, AC007686.3, AC007780.1, AC007834.1, AC007881.3,
AC007950.2, AC007953.1, AC008060.2, AC008060.4, AC008115.1, AC008280.3, AC008403.3, AC008406.3, AC008438.2, AC008440.3, AC008443.4, AC008507.2, AC008572.1, AC008608.2, AC008622.2, AC008686.1, AC008734.2, AC008735.2, AC008738.1, AC008738.2, AC008738.6, AC008750.5, AC008763.1, AC008764.2, AC008764.6,
AC008808.2, AC008897.2, AC008914.1, AC008957.3, AC009041.1, AC009061.1, AC009088.3, AC009097.2, AC009097.4, AC009118.2, AC009126.1, AC009127.1, AC009133.2, AC009133.4, AC009154.2, AC009163.7, AC009229.1, AC009269.3, AC009309.1, AC009403.2, AC009486.1, AC009495.3, AC009560.1, AC009570.1, AC009654.1,
AC009686.1, AC009720.1, AC009812.1, AC009831.1, AC009961.1, AC010163.1, AC010198.1, AC010201.1, AC010205.1, AC010223.1, AC010271.2, AC010319.3, AC010325.2, AC010327.5, AC010333.3, AC010335.1, AC010336.1, AC010336.2, AC010336.3, AC010336.6, AC010486.2, AC010487.3, AC010504.1, AC010542.2, AC010595.1,
AC010618.2, AC010654.1, AC010735.2, AC010761.2, AC010761.5, AC010761.6, AC010883.1, AC010913.1, AC010973.2, AC010976.1, AC010980.1, AC010997.3, AC010997.5, AC011374.2, AC011445.1, AC011445.2, AC011450.1, AC011455.1, AC011466.1, AC011468.3, AC011468.5, AC011481.1, AC011491.3, AC011495.3, AC011498.1,
AC011518.1, AC011601.1, AC011815.1, AC012150.1, AC012170.3, AC012306.2, AC012313.7, AC012313.9, AC012317.1, AC012358.3, AC012363.1, AC012368.1, AC012409.1, AC012485.1, AC012501.2, AC012506.2, AC012508.2, AC012531.1, AC012557.1, AC012560.1, AC012615.1, AC012615.4, AC013394.1, AC013480.1, AC013553.3,
AC013565.3, AC013726.1, AC015660.3, AC015712.1, AC015726.2, AC015795.1, AC015802.1, AC015802.4, AC015813.1, AC015813.4, AC015849.2, AC015871.4, AC015912.1, AC015912.3, AC016027.1, AC016257.1, AC016405.2, AC016586.1, AC016700.3, AC016738.1, AC016773.1, AC016831.1, AC016876.3, AC016907.2, AC017083.1,
AC017100.1, AC018358.1, AC018521.3, AC018521.4, AC018557.1, AC018607.1, AC018616.1, AC018653.1, AC018653.3, AC018730.1, AC018761.2, AC018766.1, AC018809.1, AC018926.1, AC018926.2, AC019103.1, AC019131.1, AC019197.1, AC019254.1, AC019349.1, AC020558.1, AC020656.2, AC020659.2, AC020663.2, AC020765.2,
AC020891.1, AC020910.5, AC020922.4, AC020978.4, AC021016.3, AC021188.1, AC021491.1, AC021534.1, AC021549.1, AC021594.2, AC021739.5, AC021785.1, AC022001.2, AC022007.1, AC022098.2, AC022098.4, AC022113.1, AC022146.2, AC022154.1, AC022182.1, AC022364.1, AC022509.3, AC022509.4, AC022596.2, AC022613.2,
AC022784.3, AC022916.1, AC023137.1, AC023300.1, AC023347.1, AC023509.3, AC023790.2, AC023794.5, AC023794.6, AC024267.6, AC024361.1, AC024361.3, AC024575.1, AC024909.1, AC025048.1, AC025165.5, AC025262.1, AC025280.2, AC025287.2, AC025437.3, AC025442.1, AC025539.1, AC025576.2, AC025580.3, AC025766.1,
AC025810.1, AC026124.2, AC026191.1, AC026202.2, AC026202.3, AC026316.2, AC026347.1, AC026458.2, AC026471.1, AC026471.4, AC026471.5, AC026583.1, AC026688.2, AC026691.1, AC026726.1, AC026741.1, AC026770.1, AC026780.1, AC026785.3, AC026803.2, AC026954.3, AC027031.2, AC027237.4, AC027277.1, AC027277.2,
AC027307.1, AC027307.3, AC027449.1, AC027644.3, AC027682.3, AC027682.6, AC027763.2, AC027801.1, AC034102.3, AC034102.6, AC034206.1, AC034223.1, AC034234.1, AC040904.1, AC040914.1, AC040977.1, AC044849.1, AC048341.2, AC048344.4, AC051619.6, AC051619.7, AC051619.8, AC051649.1, AC053503.5, AC055720.2,
AC055811.1, AC055811.3, AC060234.1, AC061975.1, AC062015.1, AC063962.1, AC064801.1, AC064807.3, AC064836.3, AC067750.1, AC067930.1, AC068025.1, AC068051.1, AC068189.1, AC068196.1, AC068205.1, AC068205.2, AC068389.2, AC068418.1, AC068473.5, AC068580.1, AC068675.1, AC068724.1, AC068790.6, AC068831.6,
AC069148.1, AC069185.1, AC069213.1, AC069234.1, AC069503.3, AC073046.1, AC073050.1, AC073263.2, AC073314.1, AC073389.1, AC073508.3, AC073842.1, AC073842.2, AC073896.4, AC073957.1, AC073957.2, AC074032.1, AC074044.1, AC074050.2, AC074099.1, AC074194.1, AC074212.1, AC074286.1, AC078802.1, AC078846.1,
AC078883.2, AC078922.1, AC079174.1, AC079305.1, AC079305.3, AC079313.2, AC079336.1, AC079414.3, AC079447.1, AC079760.1, AC079834.2, AC079949.1, AC079949.2, AC080013.5, AC080078.1, AC080129.1, AC080188.1, AC083843.2, AC083880.1, AC084018.1, AC084018.2, AC084082.1, AC084125.1, AC084211.1, AC084262.1,
AC084346.1, AC084809.1, AC084871.1, AC087164.1, AC087239.1, AC087289.2, AC087289.5, AC087388.1, AC087392.5, AC087500.2, AC087521.3, AC087623.1, AC087623.2, AC087741.2, AC087749.2, AC087752.3, AC090115.1, AC090164.2, AC090181.2, AC090260.1, AC090360.1, AC090527.3, AC090607.5, AC090617.3, AC090679.2,
AC090772.2, AC090826.2, AC090844.2, AC090970.2, AC091045.1, AC091062.1, AC091133.3, AC091212.1, AC091271.1, AC091588.1, AC091588.2, AC091820.2, AC091965.1, AC092067.1, AC092112.1, AC092117.1, AC092119.2, AC092142.2, AC092143.2, AC092171.4, AC092265.1, AC092279.1, AC092468.1, AC092546.1, AC092634.4,
AC092669.1, AC092720.1, AC092807.3, AC092813.2, AC092902.2, AC092920.1, AC092944.1, AC093083.1, AC093152.1, AC093249.2, AC093503.1, AC093512.1, AC093585.1, AC093620.1, AC093627.3, AC093627.7, AC093752.2, AC093904.1, AC096536.2, AC096649.1, AC096736.1, AC096920.1, AC097065.2, AC097358.2, AC097372.1,
AC097532.2, AC098828.2, AC098850.2, AC098934.4, AC099343.2, AC099508.1, AC099524.1, AC099684.3, AC100778.2, AC100778.3, AC100791.2, AC100791.3, AC100793.2, AC100835.1, AC100871.2, AC103591.3, AC103702.1, AC103724.3, AC103740.2, AC103952.1, AC104123.1, AC104187.1, AC104389.5, AC104506.1, AC104521.1,
AC104532.2, AC104534.1, AC104564.3, AC104564.4, AC104653.2, AC104662.2, AC104695.4, AC104985.2, AC105020.6, AC105105.3, AC105137.2, AC105219.2, AC105389.1, AC105460.1, AC105935.1, AC105935.2, AC106028.2, AC106028.4, AC106028.5, AC106037.3, AC106789.1, AC106791.2, AC106795.3, AC106820.4, AC106886.3,
AC107294.3, AC107373.2, AC107884.2, AC108002.1, AC108097.1, AC108134.2, AC108134.3, AC108136.1, AC108142.1, AC108751.4, AC109597.2, AC110285.5, AC110285.6, AC110769.1, AC110769.2, AC111152.2, AC112220.2, AC112236.2, AC112503.1, AC112907.3, AC113189.1, AC113391.2, AC113398.2, AC114271.1, AC114488.3,
AC114489.1, AC114730.1, AC114803.1, AC114956.1, AC114956.3, AC115618.1, AC116021.1, AC116025.2, AC116036.2, AC116351.2, AC116609.2, AC117383.1, AC117394.2, AC118553.1, AC118755.1, AC118755.2, AC119427.1, AC120024.1, AC120498.9, AC121338.2, AC121757.1, AC123595.1, AC123595.2, AC124067.1, AC124067.2,
AC124067.4, AC124276.1, AC124861.1, AC124944.1, AC125494.1, AC125494.2, AC125603.3, AC125613.1, AC126118.1, AC126696.1, AC126763.1, AC127002.2, AC127029.2, AC127496.5, AC127521.1, AC127522.1, AC128687.2, AC128709.1, AC128709.3, AC129492.2, AC130343.2, AC130710.1, AC131212.1, AC131235.3, AC132872.1,
AC133550.3, AC133552.5, AC133919.1, AC133919.2, AC134043.2, AC134312.1, AC134312.4, AC134349.1, AC134682.1, AC134772.1, AC135048.2, AC135048.3, AC135050.3, AC135050.4, AC135050.5, AC135178.4, AC135782.3, AC137590.2, AC137630.3, AC138028.5, AC138207.4, AC138393.3, AC138466.1, AC139149.1, AC139493.2,
AC139530.1, AC142472.1, AC144450.1, AC144831.1, AC145124.1, AC145207.1, AC145207.2, AC145207.7, AC145285.3, AC145285.6, AC145423.3, AC147067.1, AC147651.3, AC211433.2, AC211476.2, AC231533.1, AC233992.1, AC233992.3, AC239800.2, AC242426.2, AC242426.3, AC242988.1, AC243547.2, AC243571.2, AC243585.2,
AC243829.1, AC244453.2, AC245014.3, AC245041.2, AC245052.1, AC245140.2, AC254629.1, AC254633.1, ACAA1, ACAA2, ACACA, ACACB, ACAD10, ACAD11, ACAD8, ACAD9, ACADL, ACADM, ACADS, ACADSB, ACADVL, ACAP1, ACAP2, ACAP3, ACAT1,
ACAT2, ACBD3, ACBD4, ACBD5, ACBD7, ACCS, ACD, ACE, ACER2, ACER3, ACHE, ACIN1, ACKR2, ACKR3, ACLY, ACMSD, ACO1, ACO2, ACOT1, ACOT11, ACOT13, ACOT2, ACOT4, ACOT7, ACOT8,
ACOT9, ACOX1, ACOX2, ACOX3, ACOXL, ACP1, ACP2, ACP6, ACP7, ACRBP, ACSBG2, ACSF2, ACSF3, ACSL1, ACSL3, ACSL4, ACSL5, ACSL6, ACSM1, ACSM3, ACSS1, ACSS2, ACSS3, ACTA2, ACTB,
ACTBL2, ACTG1, ACTG1P25, ACTL10, ACTL6A, ACTL6B, ACTMAP, ACTN1, ACTN1-DT, ACTN2, ACTN3, ACTN4, ACTR10, ACTR1A, ACTR1B, ACTR2, ACTR3, ACTR3-AS1, ACTR3B, ACTR3C, ACTR5, ACTR6, ACTR8, ACTRT3, ACVR1,
ACVR1B, ACVR1C, ACVR2A, ACVR2B, ACVR2B-AS1, ACVRL1, ACY1, ACY3, ACYP1, ACYP2, AD000671.3, ADA, ADAD2-AS1, ADAM10, ADAM11, ADAM12, ADAM15, ADAM17, ADAM19, ADAM22, ADAM23, ADAM8, ADAM9, ADAMTS1, ADAMTS10,
ADAMTS14, ADAMTS15, ADAMTS17, ADAMTS19, ADAMTS20, ADAMTS3, ADAMTS7, ADAMTS7P3, ADAMTS7P4, ADAMTSL1, ADAMTSL2, ADAMTSL3, ADAMTSL4, ADAMTSL5, ADAP1, ADAP2, ADAR, ADARB1, ADAT1, ADAT2, ADAT3, ADCK1, ADCK2, ADCK5, ADCY1,
ADCY3, ADCY4, ADCY6, ADCY6-DT, ADCY7, ADCY9, ADD1, ADD2, ADD3, ADD3-AS1, ADGRA1, ADGRA2, ADGRA3, ADGRB1, ADGRB2, ADGRD1, ADGRE2, ADGRE3, ADGRE5, ADGRF1, ADGRF3, ADGRF5, ADGRG1, ADGRG5, ADGRG6,
ADGRG7, ADGRL1, ADGRL1-AS1, ADGRL2, ADGRV1, ADH1C, ADH5, ADH7, ADHFE1, ADIPOR1, ADIPOR2, ADIRF, ADISSP, ADK, ADM, ADM2, ADNP, ADNP-AS1, ADNP2, ADO, ADORA1, ADORA2A, ADPGK, ADPGK-AS1, ADPRH,
ADPRHL1, ADPRM, ADPRS, ADRA1B, ADRA2A, ADRA2B, ADRA2C, ADRB1, ADRM1, ADSL, ADSS1, ADSS2, AEBP2, AEN, AF015720.1, AF107885.2, AF111167.1, AF129075.2, AF129408.1, AF131216.4, AF213884.3, AFAP1, AFAP1-AS1, AFAP1L1, AFAP1L2,
AFDN, AFF1, AFF4, AFF4-DT, AFG1L, AFG2A, AFG2B, AFG3L1P, AFG3L2, AFMID, AFP, AFTPH, AGA, AGA-DT, AGAP1, AGAP2-AS1, AGAP3, AGBL2, AGBL3, AGBL5, AGBL5-AS1, AGFG1, AGFG2, AGGF1, AGK,
AGK-DT, AGL, AGMAT, AGO1, AGO2, AGO3, AGPAT1, AGPAT2, AGPAT3, AGPAT4, AGPAT5, AGPS, AGPS-DT, AGR2, AGR3, AGRN, AGT, AGTPBP1, AGTR1, AGTRAP, AGXT, AHCTF1, AHCY, AHCYL1, AHCYL2,
AHDC1, AHI1, AHI1-DT, AHNAK, AHNAK2, AHR, AHRR, AHSA1, AHSA2P, AIDA, AIF1L, AIFM1, AIFM2, AIFM3, AIG1, AIM2, AIMP1, AIMP2, AIP, AIRIM, AJAP1, AJM1, AJUBA, AK1, AK2,
AK3, AK4, AK5, AK6, AK7, AK8, AK9, AKAP1, AKAP1-DT, AKAP10, AKAP11, AKAP12, AKAP13, AKAP17A, AKAP19, AKAP2, AKAP3, AKAP5, AKAP6, AKAP7, AKAP8, AKAP8L, AKAP9, AKIP1, AKIRIN1,
AKIRIN2, AKNA, AKR1A1, AKR1B1, AKR1C1, AKR1C4, AKR1D1, AKR7A2, AKT1, AKT1S1, AKT2, AKT3, AKTIP, AL008635.1, AL008718.2, AL008721.2, AL008726.1, AL009181.1, AL020996.1, AL020997.2, AL021153.1, AL021578.1, AL021878.2, AL021920.1, AL022157.1,
AL022310.1, AL022313.2, AL022318.1, AL022323.3, AL022724.2, AL023693.1, AL023803.3, AL023806.1, AL023881.1, AL031432.3, AL031665.2, AL031773.1, AL031848.1, AL031848.2, AL033504.1, AL033528.2, AL034374.1, AL034428.1, AL034548.1, AL035045.1, AL035404.2, AL035420.3, AL035427.1, AL035458.2, AL035701.1,
AL049597.2, AL049612.1, AL049648.1, AL049780.2, AL049794.2, AL049796.1, AL049840.4, AL049870.3, AL049874.3, AL050403.2, AL078587.1, AL078612.1, AL080276.2, AL080317.1, AL109614.1, AL109811.4, AL109945.1, AL109976.1, AL110504.1, AL117332.1, AL117335.1, AL118522.1, AL118556.1, AL118558.3, AL121761.1,
AL121790.2, AL121820.2, AL121829.2, AL121845.4, AL121890.5, AL121906.1, AL121944.1, AL121987.1, AL121992.2, AL122125.1, AL132712.1, AL132857.1, AL133297.1, AL133304.3, AL133353.1, AL133372.2, AL133387.1, AL133396.2, AL133410.1, AL133481.1, AL133551.1, AL135905.1, AL136131.2, AL136131.3, AL136172.1,
AL136301.1, AL136307.1, AL136309.4, AL136361.1, AL136376.1, AL136982.7, AL136985.1, AL137009.1, AL137060.3, AL137798.1, AL137802.2, AL137856.1, AL138760.1, AL138762.1, AL138767.1, AL138831.1, AL138831.2, AL138885.2, AL138895.1, AL138966.2, AL138995.1, AL139035.1, AL139099.1, AL139099.4, AL139246.1,
AL139246.4, AL139246.5, AL139286.2, AL139288.1, AL139384.2, AL139412.1, AL139420.2, AL139424.1, AL139807.1, AL157400.5, AL157786.1, AL157813.1, AL157888.1, AL157904.1, AL158151.3, AL158151.4, AL158152.2, AL158211.3, AL158817.1, AL158835.2, AL160271.2, AL160291.1, AL160313.1, AL160408.3, AL160411.1,
AL161640.1, AL161668.1, AL161669.1, AL161669.3, AL161729.1, AL161729.2, AL161756.1, AL161772.1, AL161785.2, AL161785.3, AL161937.1, AL162171.1, AL162231.2, AL162258.2, AL162311.3, AL162431.1, AL162713.1, AL352984.1, AL353581.1, AL353600.1, AL353622.2, AL353699.1, AL353708.1, AL353708.3, AL353732.1,
AL353747.2, AL353771.1, AL353801.3, AL353803.4, AL354707.1, AL354811.1, AL354813.1, AL354872.2, AL354892.1, AL354919.2, AL355001.2, AL355075.3, AL355075.4, AL355076.2, AL355297.3, AL355472.2, AL355490.2, AL355773.1, AL356289.1, AL356310.1, AL356441.1, AL356488.2, AL356652.1, AL356859.1, AL357033.3,
AL357078.1, AL357127.1, AL357140.2, AL357314.1, AL357936.1, AL358115.1, AL358472.4, AL358473.1, AL358613.2, AL358933.1, AL359182.1, AL359258.2, AL359397.1, AL359710.1, AL359711.2, AL359764.1, AL359878.1, AL359915.1, AL359979.1, AL360012.1, AL360181.4, AL360182.2, AL365295.1, AL365356.3, AL365356.4,
AL365436.2, AL390066.1, AL390195.1, AL390294.1, AL390778.2, AL391069.3, AL391097.2, AL391262.1, AL392046.1, AL392172.1, AL442071.1, AL442128.2, AL445490.1, AL445647.1, AL449423.1, AL450344.3, AL450468.2, AL450992.1, AL451042.1, AL451069.2, AL451085.1, AL499627.1, AL512274.1, AL512288.1, AL512598.1,
AL512604.3, AL512625.2, AL513211.1, AL513314.1, AL513320.1, AL583722.1, AL589843.1, AL589935.1, AL590483.1, AL590644.1, AL590666.1, AL590666.3, AL590714.1, AL590787.1, AL590822.1, AL591167.1, AL591845.1, AL592071.1, AL592295.4, AL592494.2, AL596094.1, AL596244.1, AL606970.1, AL627171.1, AL645608.1,
AL645608.2, AL645608.7, AL645608.8, AL645924.1, AL645939.4, AL645941.1, AL662844.4, AL663074.1, AL672277.1, AL683887.1, AL691403.2, AL691432.2, AL691482.3, AL731577.1, AL731577.2, AL732292.2, AL732314.4, AL732314.6, AL772337.2, AL928654.2, ALAD, ALAS1, ALCAM, ALDH16A1, ALDH18A1,
ALDH1A2, ALDH1A3, ALDH1A3-AS1, ALDH1B1, ALDH1L1, ALDH1L2, ALDH2, ALDH3A1, ALDH3A2, ALDH3B1, ALDH3B2, ALDH4A1, ALDH6A1, ALDH7A1, ALDH8A1, ALDH9A1, ALDOA, ALDOC, ALG1, ALG10, ALG10B, ALG11, ALG12, ALG13, ALG14,
ALG1L1P, ALG1L9P, ALG2, ALG3, ALG5, ALG6, ALG8, ALG9, ALKAL1, ALKBH2, ALKBH3, ALKBH3-AS1, ALKBH4, ALKBH5, ALKBH6, ALKBH7, ALKBH8, ALMS1, ALOX12, ALOX12B, ALOX12P2, ALOX5, ALOXE3, ALPG, ALPI,
ALPK1, ALPL, ALPP, ALS2, ALS2CL, ALYREF, AMACR, AMBRA1, AMD1, AMDHD1, AMDHD2, AMER1, AMER3, AMFR, AMH, AMIGO2, AMIGO3, AMMECR1, AMMECR1L, AMN, AMN1, AMN1-AS1, AMOT, AMOTL1, AMOTL2,
AMPD2, AMPD3, AMPH, AMT, AMZ2, AMZ2P1, ANAPC1, ANAPC11, ANAPC13, ANAPC15, ANAPC16, ANAPC2, ANAPC4, ANAPC5, ANAPC7, ANG, ANGEL1, ANGEL2, ANGPTL1, ANGPTL2, ANGPTL4, ANGPTL6, ANK1, ANK2, ANK3,
ANKAR, ANKDD1A, ANKDD1B, ANKEF1, ANKFN1, ANKFY1, ANKH, ANKHD1, ANKHD1-DT, ANKHD1-EIF4EBP3, ANKIB1, ANKLE2, ANKMY1, ANKMY2, ANKRA2, ANKRD1, ANKRD10, ANKRD11, ANKRD11-AS2, ANKRD11-DT, ANKRD12, ANKRD13A, ANKRD13B, ANKRD13C, ANKRD13C-DT,
ANKRD13D, ANKRD16, ANKRD17, ANKRD17-DT, ANKRD18B, ANKRD19P, ANKRD2, ANKRD20A11P, ANKRD22, ANKRD23, ANKRD24, ANKRD27, ANKRD28, ANKRD29, ANKRD31, ANKRD33B, ANKRD33BP1, ANKRD34A, ANKRD35, ANKRD36, ANKRD36B, ANKRD36BP2, ANKRD36C, ANKRD37, ANKRD39,
ANKRD40, ANKRD40CL, ANKRD42, ANKRD42-DT, ANKRD44, ANKRD46, ANKRD49, ANKRD50, ANKRD52, ANKRD53, ANKRD54, ANKRD6, ANKRD63, ANKRD65, ANKRD7, ANKRD9, ANKS1A, ANKS1B, ANKS3, ANKS6, ANKUB1, ANKZF1, ANLN, ANO1, ANO10,
ANO2, ANO6, ANO7, ANO8, ANO9, ANP32A, ANP32B, ANP32E, ANTKMT, ANTXR1, ANTXR2, ANXA1, ANXA10, ANXA11, ANXA13, ANXA2, ANXA2R, ANXA2R-AS1, ANXA3, ANXA4, ANXA5, ANXA6, ANXA7, ANXA8, ANXA8L1,
ANXA9, AOAH, AOC1, AOC2, AOPEP, AOX1, AP000265.1, AP000347.2, AP000350.5, AP000355.1, AP000547.3, AP000640.1, AP000692.2, AP000757.2, AP000769.2, AP000781.1, AP000892.1, AP000894.4, AP000911.1, AP000936.1, AP001062.2, AP001107.2, AP001107.3, AP001107.5, AP001107.6,
AP001160.2, AP001160.3, AP001172.2, AP001178.1, AP001189.3, AP001267.1, AP001267.2, AP001267.4, AP001269.4, AP001363.2, AP001372.1, AP001412.1, AP001432.1, AP001437.1, AP001453.1, AP001469.3, AP001596.1, AP001893.3, AP001922.6, AP002360.2, AP002433.1, AP002478.2, AP002770.1, AP003031.1, AP003064.1,
AP003068.1, AP003119.1, AP003119.3, AP003174.1, AP003306.2, AP003419.2, AP003419.3, AP003555.1, AP003555.2, AP003680.1, AP004609.3, AP005120.1, AP005137.2, AP005264.1, AP005329.3, AP005432.2, AP006287.2, AP006621.1, AP006623.1, AP006748.1, AP1AR, AP1B1, AP1G1, AP1G2, AP1M1,
AP1M2, AP1S1, AP1S2, AP1S3, AP2A1, AP2A2, AP2B1, AP2M1, AP2S1, AP3B1, AP3B2, AP3D1, AP3M1, AP3M2, AP3S1, AP3S2, AP4B1, AP4B1-AS1, AP4E1, AP4M1, AP4S1, AP5B1, AP5M1, AP5S1, AP5Z1,
APAF1, APBA1, APBA2, APBA3, APBB1, APBB1IP, APBB2, APBB3, APC, APC2, APCDD1, APCDD1L, APEH, APEX1, APEX2, APH1A, APH1B, API5, APIP, APLF, APLP1, APLP2, APMAP, APOBEC3A, APOBEC3B,
APOBEC3C, APOBEC3D, APOBEC3F, APOBEC3G, APOBEC3H, APOD, APOE, APOL1, APOL2, APOL3, APOLD1, APOLTP, APOM, APOO, APOOL, APP, APP-DT, APPBP2, APPL1, APPL2, APRT, APTR, APTX, AQP1, AQP11,
AQP3, AQP4, AQP5, AQP5-AS1, AQP6, AQP7, AQR, ARAF, ARAP1, ARAP2, ARAP2-AS1, ARAP3, ARB2A, ARC, ARCN1, AREG, AREL1, ARF1, ARF3, ARF4, ARF5, ARF6, ARFGAP1, ARFGAP2, ARFGAP3,
ARFGEF1, ARFGEF1-DT, ARFGEF2, ARFGEF3, ARFIP1, ARFIP2, ARFRP1, ARG2, ARGLU1, ARHGAP1, ARHGAP10, ARHGAP11A, ARHGAP11B-DT, ARHGAP12, ARHGAP15, ARHGAP17, ARHGAP18, ARHGAP19, ARHGAP19-SLIT1, ARHGAP21, ARHGAP22, ARHGAP23, ARHGAP24, ARHGAP25, ARHGAP26,
ARHGAP27, ARHGAP27P1-BPTFP1-KPNA2P3, ARHGAP28, ARHGAP29, ARHGAP29-AS1, ARHGAP31, ARHGAP31-AS1, ARHGAP32, ARHGAP33, ARHGAP36, ARHGAP4, ARHGAP40, ARHGAP42, ARHGAP42-AS1, ARHGAP44-AS1, ARHGAP45, ARHGAP5, ARHGAP6, ARHGAP8, ARHGAP9, ARHGDIA, ARHGDIB, ARHGDIG, ARHGEF1, ARHGEF10,
ARHGEF11, ARHGEF12, ARHGEF16, ARHGEF17, ARHGEF17-AS1, ARHGEF18, ARHGEF19, ARHGEF2, ARHGEF2-AS2, ARHGEF25, ARHGEF26, ARHGEF26-AS1, ARHGEF28, ARHGEF3, ARHGEF37, ARHGEF38, ARHGEF39, ARHGEF4, ARHGEF4-AS1, ARHGEF40, ARHGEF6, ARHGEF7, ARHGEF9, ARID1A, ARID1B,
ARID2, ARID3A, ARID3B, ARID4A, ARID4B, ARID5A, ARID5B, ARIH1, ARIH2, ARIH2OS, ARK2N, ARL1, ARL10, ARL11, ARL13B, ARL14, ARL14EP, ARL14EPL, ARL15, ARL16, ARL2, ARL2-SNX15, ARL2BP, ARL3, ARL4A,
ARL4C, ARL4D, ARL5A, ARL5B, ARL6, ARL6IP1, ARL6IP4, ARL6IP6, ARL8A, ARL8B, ARLN, ARMC1, ARMC10, ARMC12, ARMC2, ARMC5, ARMC6, ARMC7, ARMC8, ARMCX3, ARMCX4, ARMCX5, ARMCX5-GPRASP2, ARMH1, ARMH3,
ARMH4, ARNT, ARNT2, ARNT2-DT, ARPC1A, ARPC1B, ARPC2, ARPC3, ARPC4, ARPC4-TTLL3, ARPC5, ARPC5L, ARPIN, ARPIN-AP3S2, ARPP19, ARRB1, ARRB2, ARRDC1, ARRDC1-AS1, ARRDC2, ARRDC3, ARRDC3-AS1, ARRDC4, ARSA, ARSD,
ARSG, ARSJ, ARSK, ARSL, ART1, ART5, ARTN, ARV1, ARVCF, ASAH1, ASAH2B, ASAP1, ASAP2, ASAP3, ASB1, ASB16-AS1, ASB5, ASB6, ASB7, ASB8, ASCC1, ASCC2, ASCC3, ASCL2, ASCL5,
ASF1A, ASF1B, ASGR1, ASH1L, ASH2L, ASIC1, ASL, ASNS, ASNSD1, ASPA, ASPG, ASPH, ASPHD1, ASPHD2, ASPM, ASPNAT, ASPSCR1, ASRGL1, ASS1, ASTE1, ASTILCS, ASTL, ASTN2, ASXL1, ASXL2,
ASXL3, ATAD1, ATAD2, ATAD2B, ATAD3A, ATAD3B, ATAD3C, ATAD5, ATAT1, ATE1, ATF1, ATF2, ATF3, ATF4, ATF5, ATF6, ATF6-DT, ATF6B, ATF7, ATF7-NPFF, ATF7IP, ATF7IP2, ATG10, ATG101, ATG12,
ATG13, ATG14, ATG16L1, ATG16L2, ATG2A, ATG2B, ATG3, ATG4A, ATG4B, ATG4C, ATG4D, ATG5, ATG7, ATG9A, ATG9B, ATIC, ATL1, ATL2, ATL3, ATM, ATMIN, ATN1, ATOH1, ATOH8, ATOSA,
ATOSB, ATOX1, ATP10B, ATP10D, ATP11A, ATP11B, ATP11C, ATP13A1, ATP13A2, ATP13A3, ATP13A4, ATP1A1, ATP1A1-AS1, ATP1A3, ATP1B1, ATP1B3, ATP23, ATP2A1, ATP2A1-AS1, ATP2A2, ATP2A3, ATP2B1, ATP2B1-AS1, ATP2B4, ATP2C1,
ATP2C2, ATP4A, ATP5F1A, ATP5F1B, ATP5F1C, ATP5F1D, ATP5F1E, ATP5IF1, ATP5MC1, ATP5MC2, ATP5MC3, ATP5ME, ATP5MF, ATP5MF-PTCD1, ATP5MG, ATP5MGP3, ATP5MJ, ATP5MK, ATP5PB, ATP5PD, ATP5PF, ATP5PO, ATP6AP1, ATP6AP1-DT, ATP6AP2,
ATP6V0A1, ATP6V0A2, ATP6V0B, ATP6V0C, ATP6V0CP3, ATP6V0D1, ATP6V0D1-DT, ATP6V0E1, ATP6V0E2, ATP6V0E2-AS1, ATP6V1A, ATP6V1B1, ATP6V1B1-AS1, ATP6V1B2, ATP6V1C1, ATP6V1C2, ATP6V1D, ATP6V1E1, ATP6V1E2, ATP6V1FP1, ATP6V1G1, ATP6V1G2, ATP6V1G2-DDX39B, ATP6V1H, ATP7A,
ATP7B, ATP8A1, ATP8A2, ATP8B1, ATP8B1-AS1, ATP8B2, ATP8B3, ATP8B5P, ATP9B, ATPAF1, ATPAF2, ATPSCKMT, ATR, ATRAID, ATRN, ATRNL1, ATRX, ATXN1, ATXN10, ATXN1L, ATXN2, ATXN2-AS, ATXN2L, ATXN3, ATXN7,
ATXN7L1, ATXN7L2, ATXN7L3, ATXN7L3-AS1, ATXN7L3B, AUH, AUNIP, AUP1, AURKA, AURKAIP1, AURKB, AUTS2, AVL9, AVPI1, AVPR1B, AVPR1B-DT, AXDND1, AXIN1, AXIN2, AXL, AZGP1P2, AZI2, AZIN1, AZIN2, B2M,
B3GALNT1, B3GALNT2, B3GALT4, B3GALT5, B3GALT6, B3GALT9, B3GAT3, B3GLCT, B3GNT2, B3GNT3, B3GNT4, B3GNT5, B3GNT7, B3GNT8, B3GNT9, B4GALNT1, B4GALNT2, B4GALNT3, B4GALT1, B4GALT1-AS1, B4GALT2, B4GALT3, B4GALT4, B4GALT5, B4GALT6,
B4GALT7, B4GAT1, B4GAT1-DT, B9D1, B9D2, BAALC, BABAM1, BABAM2, BACC1, BACE1, BACH2, BAD, BAG1, BAG2, BAG3, BAG4, BAG5, BAG6, BAHCC1, BAHD1, BAIAP2, BAIAP2-DT, BAIAP2L1, BAIAP2L2, BAIAP3,
BAK1, BAMBI, BANF1, BANK1, BANP, BAP1, BARD1, BARHL2, BARX1, BARX1-DT, BARX2, BASP1, BATF, BATF2, BATF3, BAX, BAZ1A, BAZ1A-AS1, BAZ1B, BAZ2A, BAZ2B, BBC3, BBIP1, BBLN, BBOF1,
BBOX1, BBOX1-AS1, BBS1, BBS10, BBS12, BBS2, BBS4, BBS5, BBS7, BBS7-DT, BBS9, BBX, BCAM, BCAN, BCAN-AS2, BCAP29, BCAP31, BCAR1, BCAR3, BCAS1, BCAS2, BCAS3, BCAS4, BCAT1, BCAT2,
BCCIP, BCDIN3D, BCDIN3D-AS1, BCKDHA, BCKDHB, BCKDK, BCL10, BCL11A, BCL11B, BCL2, BCL2L1, BCL2L11, BCL2L12, BCL2L13, BCL2L14, BCL2L15, BCL2L2, BCL2L2-PABPN1, BCL3, BCL6, BCL6B, BCL7A, BCL7B, BCL7C, BCL9,
BCL9L, BCLAF1, BCO2, BCOR, BCORL1, BCR, BCRP2, BCRP3, BCRP8, BCS1L, BCYRN1, BDH1, BDH2, BDKRB1, BDKRB2, BDNF-AS, BDP1, BEAN1, BECN1, BEGAIN, BEND3, BEND6, BEND7, BEST1, BEST2,
BET1, BET1L, BEX3, BEX4, BEX5, BFAR, BFSP1, BFSP2-AS1, BHLHA15, BHLHE40, BHLHE40-AS1, BHLHE41, BICC1, BICD1, BICD1-AS1, BICD2, BICDL1, BICDL2, BICRA, BICRA-AS2, BICRAL, BIK, BIN1, BIN2, BIN3,
BIRC2, BIRC3, BIRC5, BIRC6, BISPR, BKGD, BLACE, BLCAP, BLM, BLMH, BLNK, BLOC1S1, BLOC1S2, BLOC1S3, BLOC1S5, BLOC1S5-TXNDC5, BLOC1S6, BLTP1, BLTP2, BLTP3A, BLTP3B, BLTP3B-DT, BLVRA, BLVRB, BLZF1,
BMAL1, BMAL2, BMERB1, BMF, BMI1, BMP1, BMP2, BMP2K, BMP2K-DT, BMP4, BMP6, BMP7, BMP8A, BMP8B, BMPER, BMPR1A, BMPR1B, BMPR2, BMS1, BMS1P1, BMS1P4, BMS1P4-AGAP5, BMX, BNC1, BNIP1,
BNIP2, BNIP3, BNIP3L, BNIPL, BOC, BOD1, BOK, BOLA1, BOLA3, BOLA3-DT, BOP1, BORA, BORCS5, BORCS7, BORCS8, BPGM, BPHL, BPIFB1, BPIFB9P, BPNT1, BPNT2, BPTF, BRAF, BRAP, BRAT1,
BRCA1, BRCA2, BRCC3, BRD1, BRD10, BRD2, BRD3, BRD3OS, BRD4, BRD7, BRD8, BRD9, BRF1, BRF2, BRI3, BRI3BP, BRINP2, BRINP3, BRINP3-DT, BRIP1, BRIX1, BRK1, BRME1, BRMS1, BRMS1L,
BROX, BRPF1, BRPF3, BRSK1, BRSK2, BRWD1, BRWD3, BSCL2, BSDC1, BSG, BSPRY, BST1, BST2, BSX, BTAF1, BTBD1, BTBD10, BTBD16, BTBD18, BTBD19, BTBD2, BTBD3, BTBD6, BTBD7, BTBD8,
BTBD9, BTC, BTD, BTF3, BTF3L4, BTG1, BTG2, BTG2-DT, BTG3, BTK, BTN2A1, BTN2A2, BTN2A3P, BTN3A1, BTNL12P, BTNL3, BTNL8, BTNL9, BTRC, BUB1, BUB1B, BUB3, BUD13, BUD13-DT, BUD23,
BUD31, BX255925.1, BX284668.6, BX322234.2, BX323046.1, BX539320.1, BYSL, BZW1, BZW1-AS1, BZW2, C10orf143, C10orf53, C10orf67, C10orf71, C10orf88, C10orf88B, C10orf90, C10orf95, C10orf95-AS1, C11orf24, C11orf52, C11orf58, C11orf65, C11orf68, C11orf71,
C11orf86, C11orf91, C11orf98, C12orf42, C12orf43, C12orf56, C12orf57, C12orf60, C12orf74, C12orf75, C12orf75-AS1, C12orf76, C14orf119, C14orf132, C14orf39, C14orf93, C15orf40, C15orf61, C15orf62, C16orf46, C16orf46-AS1, C16orf54, C16orf86, C16orf95, C16orf95-DT
